Organism: Mus musculus
Source: miEAA, miRWalk GO mature

microRNAs (7):
- mmu-let-7b-5p
- mmu-miR-101a-3p
- mmu-miR-149-5p
- mmu-miR-30e-5p
- mmu-miR-340-5p
- mmu-miR-709
- mmu-miR-7b-5p

microRNA set: GO0001893 maternal placenta development
